Gene list: lung vasculature development
Species: Homo sapiens
Database: Harmonizome dataset GO Biological Process Annotations 2025
Description: The biological process whose specific outcome is the progression of a lung vasculature from an initial condition to its mature state. This process begins with the formation of the lung vasculature and ends with the mature structure. The lung vasculature is composed of the tubule structures that carry blood or lymph in the lungs. (Gene Ontology, GO_0060426)
Link: http://amigo.geneontology.org/amigo/term/GO:0060426
Set type: biological process
Association: gene-biological process associations from curated gene annotations
Measurement: association by literature curation

Genes (7):
- BMPR2 (bone morphogenetic protein receptor type 2)
- BMP4 (bone morphogenetic protein 4)
- FOXF1 (forkhead box F1)
- TCF21 (transcription factor 21)
- ERRFI1 (ERBB receptor feedback inhibitor 1)
- BMP2 (bone morphogenetic protein 2)
- STRA6 (signaling receptor and transporter of retinol STRA6)
